Disease: castration-resistant prostate carcinoma
Species: Homo sapiens
Database: Rat Genome Database disease ontology annotations
Description: A prostate carcinoma that is characterized by continued growth and spread despite the surgical removal of the testes or medical intervention to block androgen production.
Identifier: DOID:0080909
Synonyms: Androgen Independent Prostatic Cancer; androgen-independent prostatic cancers; Androgen-Independent Prostatic Neoplasm; Androgen Independent Prostatic Neoplasms; Androgen Insensitive Prostatic Cancer; Androgen-Insensitive Prostatic Cancers
Parent terms: is a prostate carcinoma
Evidence codes: EXP inferred from experiment; IAGP association of genotype and phenotype; IDA direct assay; IEP expression pattern; ISO sequence orthology

Genes annotated directly (13):
- AR (androgen receptor): EXP from CTD PMID:18985049
- ZNF367 (zinc finger protein 367): EXP from CTD PMID:29581250
- CHD1 (chromodomain helicase DNA binding protein 1): IAGP PMID:22722839
- CCNE2 (cyclin E2): treatment, IDA PMID:27431942
- AKR1C3 (aldo-keto reductase family 1 member C3): EXP from CTD PMID:25555457; IEP PMID:23196782
- TRIM24 (tripartite motif containing 24): EXP from CTD PMID:27238081
- CENPK (centromere protein K): EXP from CTD PMID:29581250
- CD46 (CD46 molecule): EXP from CTD PMID:30185663
- ASF1B (anti-silencing function 1B histone chaperone): EXP from CTD PMID:29581250
- KDM1A (lysine demethylase 1A): EXP from CTD PMID:29581250
- STAT5A (signal transducer and activator of transcription 5A): disease progression, IEP PMID:23660011 | treatment, ISO PMID:23660011
- ZNF217 (zinc finger protein 217): EXP from CTD PMID:29581250
- NUF2 (NUF2 component of NDC80 kinetochore complex): treatment, IDA PMID:28498618
